Disease: familial temporal lobe epilepsy 3
Species: Drosophila melanogaster
Database: Alliance of Genome Resources disease annotations
Description: A temporal lobe epilepsy characterized by simple or complex partial seizures often accompanied by intense feelings of deja or altered awareness and that has material basis in variation in the chromosome region 4q13.2-q21.3.
Identifier: DOID:0060750
Synonyms: epilepsy, familial mesial temporal lobe; ETL3; FMTLE
Parent terms: is a autosomal dominant disease; is a temporal lobe epilepsy; is a Drug Resistant Epilepsy
Evidence codes: IEA electronic annotation

Associated genes (4):
- CG10226 (uncharacterized protein): marker via orthology, IEA based on ABCB1 (Hsa)
- Mdr49 (Multi drug resistance 49): marker via orthology, IEA based on ABCB1 (Hsa)
- Mdr50 (Multi drug resistance 50): marker via orthology, IEA based on ABCB1 (Hsa)
- Mdr65 (Multi drug resistance 65): marker via orthology, IEA based on ABCB1 (Hsa)
